Organism: Homo sapiens
Source: Enrichr library DisGeNET
Set type: genes associated with a disease
Resource: https://www.disgenet.org

Genes (18):
ABCB6, APOE, COMT, CXCL10, F2, F3, HCRT, HLA-DQB1, HLA-DRB1, LMO3, LRRK2, NCOA6, PER3, REM1, SLC6A3, SRY, TNF, WAS

Gene set: Somnolence
